histone deacetylase activity, hydrolytic mechanism
Homo sapiens, Gene Ontology annotations

Catalysis of the reaction: H2O + N6-acetyl-L-lysyl-[histone] = acetate + L-lysyl-[histone].

Identifier: GO:0141221
Synonyms: histone deacetylase activity, NAD-independent
Parent terms: is a histone deacetylase activity; is a hydrolase activity, acting on carbon-nitrogen (but not peptide) bonds, in linear amides
Child terms with annotated genes: histone H3K14 deacetylase activity, hydrolytic mechanism (1); histone H3K9 deacetylase activity, hydrolytic mechanism (2); histone H4K16 deacetylase activity, hydrolytic mechanism (1); histone H4K12 deacetylase activity, hydrolytic mechanism (1)
Aspect: molecular function
Evidence codes: EXP inferred from experiment; IDA direct assay; IEA electronic annotation; ISS sequence or structural similarity

Genes annotated directly (9):
- HDAC1 (histone deacetylase 1): enables, EXP PMID:16762839; EXP PMID:28497810; IEA
- HDAC8 (histone deacetylase 8): enables, EXP PMID:10748112; EXP PMID:10922473; EXP PMID:10926844; EXP PMID:28497810; 1 more
- HDAC5 (histone deacetylase 5): enables, IEA
- HDAC11 (histone deacetylase 11): enables, IDA PMID:11948178; IEA
- HDAC2 (histone deacetylase 2): enables, EXP PMID:28497810; IEA
- HDAC4 (histone deacetylase 4): enables, EXP PMID:10220385; EXP PMID:10523670; EXP PMID:12032081; IEA
- HDAC7 (histone deacetylase 7): enables, IEA; ISS
- HDAC3 (histone deacetylase 3): enables, EXP PMID:22230954; EXP PMID:28497810; IEA
- HDAC9 (histone deacetylase 9): enables, EXP PMID:11535832; IEA

Further genes annotated to more specific terms (2):
- SIRT1 (sirtuin 1)
- SIRT6 (sirtuin 6)
